Gene list: negative regulation of Ras protein signal transduction (GO:0046580)
Species: Saccharomyces cerevisiae
Database: YeastEnrichr library GO Biological Process 2018
Set type: genes annotated to a Gene Ontology biological process

Genes (14):
- LRG1 (GTPase-activating protein LRG1)
- BUB2 (Bub2p)
- TOF2 (Tof2p)
- AVO1 (Avo1p)
- SAC7 (GTPase-activating protein SAC7)
- GPB1 (Gpb1p)
- IRA1 (GTPase-activating protein IRA1)
- BAG7 (GTPase-activating protein BAG7)
- BEM3 (GTPase-activating protein BEM3)
- BCY1 (cAMP-dependent protein kinase regulatory subunit BCY1)
- BEM2 (GTPase-activating protein BEM2)
- GPB2 (Gpb2p)
- IRA2 (Ras GTPase activating protein IRA2)
- NET1 (Net1p)
